Organism: Homo sapiens
Source: Enrichr library Orphanet Augmented 2021
Set type: genes associated with a disease
Resource: http://www.orphadata.org/

Genes (101):
A1BG, A1CF, ABCC6, ABCG5, ABCG8, ACSM2A, ACSM2B, ADH4, AFM, AGXT, AGXT2, AHSG, AKR1C4, AKR1D1, ALB, AMBP, ANGPTL3, ANKS4B, APCS, APOA2, APOA5, APOC1P1, APOC3, APOF, APOH,
ART4, BHMT, C3P1, C4BPB, C8A, C8B, C9, CCL16, CCND2P1, CFHR1, CFHR2, CFHR5, CPB2, CPN1, CPN2, CRP, CYP1A2, CYP2B6, CYP3A4, CYP3A43, CYP4A11, CYP8B1, F11, F13B, F2,
F9, FGA, FGB, FGG, FGL1, G6PC1, GC, GCKR, HAMP, HAO1, HAO2, HP, HRG, ITIH1, ITIH2, KLB, KNG1, LIPC, MBL2, MOGAT3, NR1I3, OR10J6P, PAH, PLA2G12B, PLG,
PON1, PRODH2, SAA4, SERPINA10, SERPINA11, SERPINA4, SERPINA7, SERPINC1, SLC13A5, SLC17A1, SLC17A2, SLC22A7, SLC22A9, SLC25A47, SLC27A5, SLC2A2, SMLR1, SULT2A1, TAT, TM4SF5, UGT1A1, UGT2B10, UGT2B27P, UGT2B4, UPB1,
UROC1

Set: Primary hyperoxaluria type 1 ORPHA:93598
